Organism: Xenopus tropicalis
Source: Alliance of Genome Resources disease annotations
Evidence codes: IEA electronic annotation

Associated genes (4):
- apcs.3 (amyloid P component, serum gene 1): marker via orthology, IEA based on CRP (Hsa)
- crp.1 (C-reactive protein, pentraxin-related, gene 1): marker via orthology, IEA based on CRP (Hsa)
- crp.2 (C-reactive protein, pentraxin-related, gene 2): marker via orthology, IEA based on CRP (Hsa)
- apcs.2 (amyloid P component, serum, gene 2): marker via orthology, IEA based on CRP (Hsa)

Disease: otitis externa
An external ear disease that involves inflammation of the outer ear and ear canal. It can be caused by active bacterial or fungal infections.
Identifier: DOID:9463
Synonyms: external otitides; external otitis; swimmer's ear
Parent terms: is a external ear disease; is a Otitis
